# parathyroid hormone receptor activity

Organism: Gallus gallus
Source: Gene Ontology annotations
Aspect: molecular function
Evidence codes: IEA electronic annotation

Combining with parathyroid hormone to initiate a change in cell activity.

Genes annotated directly (2):
- PTH1R (parathyroid hormone 1 receptor): enables, IEA
- LOC428277: enables, IEA

Identifier: GO:0004991
Parent terms: is a G protein-coupled receptor activity
